# Prrx2 (paired related homeobox 2)

Organism: Mus musculus
Source: RegNetwork

Targets (313):
Mir105, Mir1896, Mir1907, Mir1936, Mir1942, Mir1951, Mir1954, Mir1956, Mir195b, Mir1961, Mir1963, Mir1971, Mir28c, Mir378c, Mir3961, Mir3970, Mir451b, Mir453, Mir466k, Mir5103, Mir5104, Mir5106, Mir5119, Mir5120, Mir5126,
Mir568, Mir5710, Mir599, Mir6237, Mir6339, Mir6341, Mir6344, Mir6350, Mir6355, Mir6363, Mir6364, Mir6365, Mir6366, Mir6367, Mir6372, Mir6377, Mir6379, Mir6385, Mir6386, Mir6388, Mir6395, Mir6400, Mir6402, Mir6404, Mir6411,
Mir6538, Mir6541, Mir669n, Mir686, Mir695, Mir697, Mir705, Mir707, Mir713, Mir718, Mir721, Mir767, mmu-let-7c-1-3p, mmu-let-7c-5p, mmu-miR-100-3p, mmu-miR-100-5p, mmu-miR-101b-3p, mmu-miR-101b-5p, mmu-miR-107-3p, mmu-miR-107-5p, mmu-miR-1186b, mmu-miR-1193-3p, mmu-miR-1193-5p, mmu-miR-1196-3p, mmu-miR-1196-5p,
mmu-miR-1197-3p, mmu-miR-1197-5p, mmu-miR-1199-3p, mmu-miR-1199-5p, mmu-miR-1224-3p, mmu-miR-1224-5p, mmu-miR-125b-1-3p, mmu-miR-125b-5p, mmu-miR-129-1-3p, mmu-miR-129-5p, mmu-miR-130a-3p, mmu-miR-130a-5p, mmu-miR-133a-3p, mmu-miR-133a-5p, mmu-miR-134-3p, mmu-miR-134-5p, mmu-miR-135a-2-3p, mmu-miR-135a-5p, mmu-miR-140-3p, mmu-miR-140-5p, mmu-miR-143-3p, mmu-miR-143-5p, mmu-miR-151-3p, mmu-miR-151-5p, mmu-miR-152-3p,
mmu-miR-152-5p, mmu-miR-155-3p, mmu-miR-155-5p, mmu-miR-15b-3p, mmu-miR-15b-5p, mmu-miR-16-2-3p, mmu-miR-16-5p, mmu-miR-181c-3p, mmu-miR-181c-5p, mmu-miR-181d-3p, mmu-miR-181d-5p, mmu-miR-183-3p, mmu-miR-183-5p, mmu-miR-1839-3p, mmu-miR-1839-5p, mmu-miR-1843a-3p, mmu-miR-1843a-5p, mmu-miR-186-3p, mmu-miR-186-5p, mmu-miR-187-3p, mmu-miR-187-5p, mmu-miR-1894-3p, mmu-miR-1894-5p, mmu-miR-190a-3p, mmu-miR-190a-5p,
mmu-miR-190b-3p, mmu-miR-190b-5p, mmu-miR-193a-3p, mmu-miR-193a-5p, mmu-miR-193b-3p, mmu-miR-193b-5p, mmu-miR-1948-3p, mmu-miR-1948-5p, mmu-miR-1955-3p, mmu-miR-1955-5p, mmu-miR-1964-3p, mmu-miR-1964-5p, mmu-miR-1982-5p, mmu-miR-199a-3p, mmu-miR-199a-5p, mmu-miR-1a-2-5p, mmu-miR-1a-3p, mmu-miR-1b-3p, mmu-miR-1b-5p, mmu-miR-203-3p, mmu-miR-203-5p, mmu-miR-208a-3p, mmu-miR-208a-5p, mmu-miR-208b-3p, mmu-miR-208b-5p,
mmu-miR-211-3p, mmu-miR-211-5p, mmu-miR-216a-3p, mmu-miR-216a-5p, mmu-miR-218-2-3p, mmu-miR-218-5p, mmu-miR-21a-3p, mmu-miR-21a-5p, mmu-miR-223-3p, mmu-miR-223-5p, mmu-miR-297b-3p, mmu-miR-297b-5p, mmu-miR-297c-3p, mmu-miR-297c-5p, mmu-miR-299a-3p, mmu-miR-299a-5p, mmu-miR-301a-3p, mmu-miR-301a-5p, mmu-miR-3057-3p, mmu-miR-3057-5p, mmu-miR-3058-3p, mmu-miR-3058-5p, mmu-miR-3066-3p, mmu-miR-3066-5p, mmu-miR-3071-3p,
mmu-miR-3071-5p, mmu-miR-3072-3p, mmu-miR-3073a-3p, mmu-miR-3073a-5p, mmu-miR-3084-3p, mmu-miR-3092-3p, mmu-miR-3092-5p, mmu-miR-3093-3p, mmu-miR-3093-5p, mmu-miR-3094-3p, mmu-miR-3094-5p, mmu-miR-3095-3p, mmu-miR-3095-5p, mmu-miR-3097-3p, mmu-miR-3097-5p, mmu-miR-3098-3p, mmu-miR-3098-5p, mmu-miR-30a-3p, mmu-miR-30a-5p, mmu-miR-30b-3p, mmu-miR-30b-5p, mmu-miR-3100-3p, mmu-miR-3100-5p, mmu-miR-3101-3p, mmu-miR-3101-5p,
mmu-miR-3107-3p, mmu-miR-3107-5p, mmu-miR-3109-5p, mmu-miR-32-5p, mmu-miR-320-3p, mmu-miR-320-5p, mmu-miR-323-3p, mmu-miR-323-5p, mmu-miR-329-3p, mmu-miR-329-5p, mmu-miR-330-3p, mmu-miR-330-5p, mmu-miR-335-3p, mmu-miR-335-5p, mmu-miR-338-3p, mmu-miR-338-5p, mmu-miR-344-3p, mmu-miR-344-5p, mmu-miR-344b-3p, mmu-miR-344b-5p, mmu-miR-344d-3-5p, mmu-miR-344d-3p, mmu-miR-344e-3p, mmu-miR-344e-5p, mmu-miR-3471,
mmu-miR-3544-3p, mmu-miR-3544-5p, mmu-miR-361-3p, mmu-miR-361-5p, mmu-miR-365-1-5p, mmu-miR-365-3p, mmu-miR-380-3p, mmu-miR-380-5p, mmu-miR-381-3p, mmu-miR-381-5p, mmu-miR-382-3p, mmu-miR-382-5p, mmu-miR-411-3p, mmu-miR-411-5p, mmu-miR-466a-3p, mmu-miR-466a-5p, mmu-miR-466d-3p, mmu-miR-466d-5p, mmu-miR-467d-3p, mmu-miR-467d-5p, mmu-miR-485-3p, mmu-miR-485-5p, mmu-miR-486-3p, mmu-miR-486-5p, mmu-miR-487b-3p,
mmu-miR-487b-5p, mmu-miR-490-3p, mmu-miR-490-5p, mmu-miR-491-3p, mmu-miR-491-5p, mmu-miR-494-3p, mmu-miR-494-5p, mmu-miR-509-3p, mmu-miR-509-5p, mmu-miR-5132-3p, mmu-miR-5132-5p, mmu-miR-539-3p, mmu-miR-539-5p, mmu-miR-544-3p, mmu-miR-544-5p, mmu-miR-5615-3p, mmu-miR-5615-5p, mmu-miR-5627-3p, mmu-miR-5627-5p, mmu-miR-598-3p, mmu-miR-598-5p, mmu-miR-6416-3p, mmu-miR-6416-5p, mmu-miR-668-3p, mmu-miR-668-5p,
mmu-miR-669a-3p, mmu-miR-669a-5p, mmu-miR-669c-3p, mmu-miR-669c-5p, mmu-miR-669m-3p, mmu-miR-669m-5p, mmu-miR-671-3p, mmu-miR-671-5p, mmu-miR-677-3p, mmu-miR-677-5p, mmu-miR-679-3p, mmu-miR-679-5p, mmu-miR-683, mmu-miR-692, mmu-miR-700-3p, mmu-miR-700-5p, mmu-miR-742-5p, mmu-miR-758-3p, mmu-miR-758-5p, mmu-miR-7a-2-3p, mmu-miR-7a-5p, mmu-miR-7b-3p, mmu-miR-7b-5p, mmu-miR-802-3p, mmu-miR-802-5p,
mmu-miR-872-3p, mmu-miR-872-5p, mmu-miR-875-3p, mmu-miR-875-5p, mmu-miR-883a-3p, mmu-miR-883a-5p, mmu-miR-9-3p, mmu-miR-9-5p, mmu-miR-96-3p, mmu-miR-96-5p, mmu-miR-99a-3p, mmu-miR-99a-5p, Sox8
